Set: empathy
Species: Homo sapiens
Database: Harmonizome dataset GeneRIF Biological Term Annotations
Set type: biological term
Association: gene-biological term associations from literature-supported statements describing functions of genes
Measurement: association by literature curation

Genes (14):
AVPR1B, CYP11B1, CYP17A1, CYP19A1, DRD4, ESR2, HOXA1, MAOB, NLGN4X, NTRK1, OXT, OXTR, SLC6A4, WFS1
